Organism: Rattus norvegicus
Source: Gene Ontology annotations
Aspect: biological process
Evidence codes: IEA electronic annotation; ISO sequence orthology

Genes annotated directly (4):
- Fezf1 (Fez family zinc finger 1): acts upstream of or within, ISO | involved in, IEA
- Fezf2 (Fez family zinc finger 2): acts upstream of or within, ISO | involved in, IEA
- Six3 (SIX homeobox 3): acts upstream of or within, ISO
- Wnt1 (Wnt family member 1): acts upstream of or within, ISO

GO term: forebrain anterior/posterior pattern specification
The creation of specific areas of progenitor domains along the anterior-posterior axis of the developing forebrain.
Identifier: GO:0021797
Synonyms: forebrain anterior-posterior pattern specification
Parent terms: is a anterior/posterior pattern specification; part of forebrain regionalization
